Organism: Rattus norvegicus (genes given as human orthologs)
Source: Harmonizome dataset MoTrPAC Rat Endurance Exercise Training (part 2 of 2)
Set type: tissue sample
Association: gene-tissue sample association by differential expression of gene across tissue samples
Measurement: gene expression by RNA-seq

High expression, continued:
WDFY4 FKBP4 SDF2 STX11 XPC NDUFC1 CERS5 ZBED5 TDRD1 SEPTIN1 AIFM2 STARD10 TM4SF1 PPP2R1A CHRD PACSIN3 ASGR2 USP18 PAK1 TRA2B NOP2 KCND3 KYAT3 PHKB PLOD1
TSHZ1 GARNL3 WNT4 CD9 ABI3BP TMEM14C XAF1 HNRNPK ABCC10 SRF ROR2 DTX2 EEF1A1 MEX3D MEIS3P1 MGP IDI1 VMP1 FMR1 CDK19 MET TFB2M WARS2 CTF1 PRTFDC1
PALS1 ERGIC3 CD24 NMNAT3 LIMK1 CBLB SPINT2 RCBTB2 MATN4 MT1A CACHD1 GDI2 DENND1C H2AX LY9 YIPF6 STAT5A TTYH3 TRNT1 IRS1 CYBRD1 PPP1R2 RMDN3 UQCC1 SYCP3
RAPGEF3 CHRNA2 PNOC PECR RHOF GPC4 MYBPC2 ACTR1B MFSD2A KHNYN NFIB DUSP3 EPAS1 PEDS1 RARG ARHGEF39 VASN SKAP2 SDHA NEK8 STARD7 ATP10A SHISA5 TBX5 GNPAT
SLC18A1 PHIP TPSAB1 SLC12A7 CRIM1 DGKI GBP4 RAD23B NUAK1 EBI3 PGM2 FASTKD4 MKLN1 PADI4 PRPH SUOX LZTS3 CCNYL1 ZBTB25 PHYH LFNG RAN CAMTA1 TPRA1 OSTC
NKD2 SEZ6L2 NEBL POLR2A MAP4K5 CCNA2 PIK3CG MCAM ACYP2 MROH1 IL2RG MRGPRG NAXD STS CLIC4 FAM169BP PYURF MYO1B ICOS RAB11A PTEN MYO1C SAT1 HNRNPLL GBA1
QRSL1 AMFR UCHL3 BYSL RGS3 SH3BP2 FMO1 ATP2A3 ALDH3A1 LHFPL6 PEX13 DGKA RGS4 XPR1 PDHX ZFP36L2 CD68 PEAR1 ZDHHC22 SLC7A4 ESF1 CD274 RAB14 CHST11 NCDN
SLC7A2 CLCF1 CLCNKB IRF2BPL PAM16 PTGER4 TECR TGFBI UCK2 LINGO3 PTGIR KCTD6 SFXN1 PLPP3 ATP6V1G1 EFNB1 MOGAT2 NDUFA5 FLNC SF3B1 MRGPRF SMIM19 SSH3 VPS52 GUCY2F
ADGRL2 EFR3A DDHD2 SEC61A1 GPR157 ACKR2 AIMP2 RCAN2 ETV1 SLC9A3 PLK2 BCL11B SPON2 TMEM98 GTF3C5 TJP2 CDNF SLAMF7 ARFIP2 CNR2 UHRF2 YIPF1 TNS3 IL4R LETM1
ATXN2 DMPK KCNG2 CABIN1 UBA52 MBOAT2 IPO4 CTPS2 TBC1D10C PTCH2 BLK SGCG PTPRC FBL TPRG1L APOA1 JUND PFAS CTBP2 FAR2 CXCR5 RAB31 USP54 RAB39A EIF4A2
ABCD3 ACVRL1 RGS14 CRYBA4 RTL8A ZMYM3 CTSZ ATXN7L3B NINJ1 EPN1 TAPBPL GALM CMTR1 TALDO1 ARHGEF15 LY75 VWA3B CLK3 CCP110 FOSL1 ZBTB7B SLAMF1 KCNH2 SPAG1 KLHL2
GPHN SMARCA4 SGCE IQGAP2 KRCC1 MAFF MACROD1 PRMT2 TMEM59 INSL6 HECTD1 SCGB1C1 IPO5 SNX21 NCOA4 IFNAR2 CTSL TPM3 TMT1A UNC5B MRPL11 CPEB4 MAL2 ZSWIM5 EXOSC6
CFAP53 MTMR3 PHACTR2 ARMC9 LGALS8 MDFIC NR2F1 FGF18 INSR PPME1 DAB1 RHBDL3 RAB8B ZNF260 ATF2 SWT1 CYB561A3 PKN3 RUFY4 PIGQ ECHDC3 B4GALT5 SSRP1 MAP4K4 NAA10
TRIP11 UTP11 SLC38A11 IRF7 HAUS7 UTRN GLT8D1 ERAP1 SLC12A2 AIMP1 CMYA5 RIPOR2 DPP7 ACAP2 YBX3 PCDH12 DPP8 SERPINE1 CHORDC1 SH3BP1 ARMCX4 VAPA BCL2A1 CORO1A HOXB2
BZW2 ZZEF1 COQ5 TRAPPC13 KRT71 PTN HNRNPA2B1 SCN4B NTN5 SUPT5H DYNC2LI1 DNM1L HK3 TRMT6 UPK3B LENG8 VPS13A PNPLA8 CPNE8 BIRC3 SENP6 SURF4 ECHDC2 NUDT19 ETNK2
IDH1 GLE1 ACSL6 CFAP36 MINK1 SLC50A1 CYP2S1 NOC3L MBD6 TENT4B OGDHL CHCHD10 TIMM44 TMEM176A SARS2 PTCD3 BICD1 SLC2A12 GTPBP4 THTPA CLCA4 C1S MATR3 FAM193B PAFAH1B2
SLIT1 ADAMTSL4 ATL2 IPO7 UAP1L1 NDUFA12 ADGRF5 RBFA GULP1 IKZF4 RIDA MAP3K9 SPCS2 PBK PDCD1LG2 AVPR1A MYL6 FOSB GML WDR12 PCOLCE VPS9D1 AZIN1 SPRY2 GPN3
USP11 ITPRIPL2 SCARF2 CARS1 METTL27 MAP1S GHITM GIPR CASP4 NOL9 FLAD1 KIF21B TPM4 GIPC2 SPCS3 SYN1 NAGK TRIO MPHOSPH10 HPDL AHCYL2 VSTM4 ARID1B MB SC5D
GNG10 ARHGAP31 SOD1 SMS SYTL2 MANEA MALL TBC1D5 NRROS GABRR2 PINK1 USP9X EVC PLA2G4B CREB3L2 EMILIN2 TOMM40L ASPSCR1 EPHA1 PRKAA2 TTC8 CEACAM16 ATAD3A TMC8 SYT3
IL27RA MEST ENOPH1 AFMID FCER1G HOXB4 TUBB2A MAF1 NDUFAF8 STX7 PTPA HS6ST1 NAPSA CD40 ETF1 KIF20B PODNL1 G3BP1 MTCH1 MRPL35 FGD4 TMEM59L RDH16 S100A16 CNTRL
AGFG2 ENTPD3 SEC61B KYNU HEXB TOMM34 PCNX1 HOXA7 MGARP PAQR4 TUBB SYT1 TACR3 RADIL RSPO3 ATP6AP2 MED22 ARHGEF10 MACROH2A2 TUBA4A LYZL1 MXRA8 WDR18 PPP4R2 SYTL1
ARAP3 FRMD6 ITGAV LRRC58 TMEM11 NOP53 SLCO2B1 LDB3 TMEM134 ARHGAP30 DKK2 SQLE NOP56 SERTAD3 FBXO7 GTF3C3 ITGA9 BCL7A ITGAL ALCAM NKD1 SPSB3 ZFR2 VDAC3 GATD3
ERBB4 GBP2 LRRC14 SV2C HRAS AZF1 FGR CPSF6 KPNA3 U2AF2 KLHDC8B ERBB3 NR1D1 MYH7B CD8A PRKCB C1QTNF5 CPNE3 COQ4 PDPN CXXC1 TMEM70 HILPDA AMPD2 PIEZO2
UBA5 TCN2 MARCHF8 RASSF6 NEURL1B CCT6A CRACR2B MORN1 PRPF31 ARSA IRF6 TNFAIP2 TGFBR2 TOM1L1 WWP2 QSER1 SMARCD2 TCHH RITA1 RETREG2 PRPF18 CAPN1 CDC42SE1 WDR24 ARHGAP25
KIFBP SCARB2 ULK4 NFS1 FABP6 RPS6KB1 ALG8 ACTN2 GSTM3 NOA1 HECA CD74 LSM12 ARID4A SYTL5 CCDC160 CHST12 DNAJC28 IGFALS DNAJC18 SHROOM4 DNAJC8 TAF1D PCDHB12 EEIG2
HTATIP2 RNF144B GPM6A GALT PARVA TRIM3 RTN4 MPHOSPH8 TMBIM6 TCEAL9 ARHGEF5 DCLRE1C FPGS CDC37L1 TLR2 BTRC CHCHD4 VPS54 FBXW4 XYLB CFAP70 RMDN2 MFNG NNT HSP90B2P
PSTK ENPP3 COL4A5 MAN2A1 VCF1 TOMM22 IQSEC1 DNAJA4 WASL SCN1B MPST JMJD4 TMEM127 ANGPT1 PLCG2 BLTP3B RASGRP1 COL6A5 CAPRIN1 EN1 TAMM41 NME1 SLC25A32 U2AF1L4 PCNX3
CDC42BPB POLR2B RFC5 EFEMP2 GTF2F1 NAV2 MYO7B LEF1 THSD1 AADAT AGTRAP SFT2D1 MGAT4B MAN1B1 CFL2 CHN1 RFK NUS1P3 BAK1 ZNF768 ST3GAL4 GRAP2 MARF1 CBFB MRPL2
HYCC1 FBXL12 PSPH STEAP3 DHODH STXBP3 FZD9 UTP20 MRPL43 C6 ENOX1 PDCD6 KCNE2 COL18A1 MPI CRK SRD5A1 TNNI3 PAQR5 CCNC COPS4 KLHL9 AIF1L FLOT1 TNIP1
FAS CD226 H3-5 STIMATE PSMD8 NUP214 TNS1 SEC24D CD37 TMEM170B BZW1 RIGI GMPS PFKFB2 EIF4EBP1 ALS2CL SIRT7 TOR3A MYOCD CLU PPIA VPS35 DGKE OTUB1 CUX2
RESP18 EIF5B CHCHD6 DNAJC25 PON2 MICOS10 TFPI NLRP6 POMC KLKB1 SLC25A15 TXNDC16 TSR1 CDHR2 ARHGAP15 PBXIP1 PHF6 TAF6L SDR39U1 CARNS1 BRIX1 GPS1 ARF5 HSP90AB1 C1QL1
MMACHC PP2D1 EMC8 MYL9 ZMAT5 ATP6V1B2 BAHD1 PSMB9 SUMO3 ADAMTS1 ALKBH7 SYDE1 PKP1 RBCK1 TRPV6 FILIP1L MASP1 RNF181 SACK1D SYT11 XKR4 UXT MTERF3 SH3BP4 CLPB
CIAPIN1 EIF4E2 TMEM181 PPTC7 ARL4A ALDH7A1 NOTCH2 FOXO1 BDH1 DNAJA1 B3GALNT2 NTRK1 MAPK13 MTA1 MMP12 SLC25A45 PITPNB PGK1 LRRK2 NHERF2 TDRKH PKDREJ CACUL1 SERP1 LMBR1
GJA5 PER3 CDC50A JCAD LY86 S100A9 GUCD1 HACD1 RNF157 PIM2 EVI2B JMJD1C MYH8 GGNBP1 CLSTN2 GSTA1 SACM1L ARHGEF4 BNIP1 RUNDC3A ARHGEF26 CD48 ITPKB RBMS1 POLR3K
RAB43 SLC9A5 ADAMTS15 YWHAE MGST2 MSR1 MON1B MCAT ARAP1 PPP4R3B CHRNA3 CPSF2 GBX2 FXR1 HSPA5 CHKA MOSPD3 ADIG MRPS16 TWIST1 CHUK POP4 PAQR7 SLC35A4 HERPUD1
AGO2 SYCE1L RASGRF1 MIER3 CENPH MARVELD1 PRKRA CPPED1 SPAG8 CLDN22 PRLR YWHAQ NBEAL1 TCTA NME2 SP4 RAB7B SUMF2 SNX3 TMSB4X PRKACB NFAM1 RAB1A KLHL40 COPS3
EEF1A2 RBM14 RO60 DDX3X ARHGAP45 SLX4 CXCL14 SLC39A11 MFF CCDC141 CCPG1 SAMD8 PLP2 ADGRA2 ARMC2 MAMDC2 UBALD1 SETD1A UBE3C VCAN DLL4 VIT MUTYH FOXD1 DCST1
HPD MED19 CSTB HSD17B10 NARS1 RELL2 CEP104 NPEPPS XKRX PENK CUZD1 ADK TNN TTLL6 EPB41 RAB4A TMEM143 NUCB1 KCNIP4 SCAMP4 COL8A2 DEXI OTUD1 SZRD1 SLC25A28
NUDT5 TSPAN33 ERG ARPP21 WIPF3 IRF8 FAM222B UXS1 PAX5 PAIP2 DMRT2 AKIRIN1 DCTN1 RNF208 ANKLE1 SPTY2D1 FZD7 PDE4DIP ADAR PKP4 FADS1 CD38 AGAP3 SLC18A2 EIF2B5
DUSP22 RAC2 HUS1 TMEM273 SEC23B PCNA DGKZ RERGL COX11 SETD1B LSR PEAK1 ALG10 RASA3 WASHC1 TGFBRAP1 RXFP1 UNC5C PABIR1 SHC2 BRCA2 CDK2AP1 SH2D4A STK3 IRF1
CDKN1C TMEM164 GPR180 MNT SPCS1 TFEB GK5 TMED1 CACNA2D1 CORO1B CRMP1 SLC3A1 C3 GREM2 LAMP2 EGFL6 CTU1 SKIC2 SPATA6L INPP5A PGF GPR132 GPATCH2 CABP7 HERPUD2
FGFR2 SNX9 EXT1 GPR50 MGRN1 GLS2 FADS3 MGMT CDADC1 GNA11 PHC1 AGAP1 CNN1 GOT1 GALNT6 PLOD3 PPP1R13B FKBP11 CCL11 GATB CNIH1 KLHL7 PCLO PPP4R3A FEM1A
WDR43 KIF5C CCDC93 MST1R GFM1 STAM CYB561D1 TACR1 KRT18 DAPP1 WSCD1 ATP7A BICDL1 DAPK2 CD2 THBS2 MCOLN1 OCIAD1 SVIL BACH2 CCR6 SLC3A2 BTF3P11 MIER2 MORC4
CARD6 GCOM1 PTCH1 LRRC59 CEP170B PLA2G4A PLAT EGR3 GTF3C2 IQSEC3 TKFC DDX11 CYGB PDS5A NR1I3 GRIP2 CR1L HEATR4 ESCO1 NVL PPIC CLDN7 ALX4 NAAA CAPZA1
CTSS OGFR AP5S1 FNDC3B IL7R SLC32A1 ENTREP3 RAP1A GDE1 SCLT1 COL1A2 NUDT9 AMD1 FBXW7 KDELR2 SMARCD1 FAM163B SF3A1 SLC1A7 DLEU7 DENND2D PTGS2 MTIF2 WDHD1 THY1
ADRA1B TSC22D2 MTFR1L SYP B3GLCT TJAP1 DLGAP1 DGKB MZB1 ASB8 MS4A1 UCHL1 RTL9 SETBP1 SPRED2 CYP51A1 ANKRA2 ARPC3 TBL1X GNS DIRAS2 MYRF IQUB EVA1B TES
GNA15 C5AR2 FAM3C SENP1 BCAR3 C1QBP ARHGAP9 LRRN2 PTTG1IP FKBP10 LAPTM4A SSBP3 RHOQ SHMT2 TATDN2 PLPP6 MRPL20 EMB CCHCR1 HAO2 SLC37A1 RNF187 ATP4B ARFGEF3 DMAC2L
MFSD6 COL4A3 CSNK1E UBP1 MARK4 ADCK5 ST8SIA3 NUTF2 RASL11A HARS1 GSPT1 PNP HP1BP3 SPNS1 PA2G4 ANKRD27 CCNE2 KDM7A NEU1 RASSF2 PTDSS1 ITGB2 HTRA1 PHF21A HMX3
SLC2A10 NRIP3 IDS THAP12 SPG7 WIPF1 TBC1D14 ATXN7L1 TUBG1 TIMM8B LIMD2 ELOC BLNK TENM4 RABGAP1L CAB39 RRP36 TRIB2 HIVEP1 KDM4A LEPROT MKKS PTPRN ADAM11 LYPD6
MOCS1 MED11 KRT8 ART4 ELK4 RIT2 SNX1 EVC2 DNAJB2 LSS SUPV3L1 PML DTX4 ALAS2 GCSAM DTX3 DNMT3A CHGB OSBPL9 ITM2B NLRC5 IGSF10 IFNAR1 METTL17 PTPN9
BTBD3 CDK5RAP3 PDLIM7 H1-9P TOP3A BRPF3 PPA2 SCAMP1 GGCT SUCO KIF20A TENT4A SYK KIDINS220 IL2RA AUTS2 POU2F2 MAGED2 ADRA2A CLINT1 RNF4 ASPN SEMA6B UFL1 MN1
GNAI1 SCN8A INTS3 PAQR3 MYL1 LRRC8A GALNT16 DHDDS TXNRD1 DDX39B KCTD9 RPUSD1 RALGAPA2 CDH4 FRMD8 CKMT1B ALPK1 UBE2U HCLS1 ST8SIA4 ANP32A SERINC3 PCDH10 DISP1 CRB3
MGST1 GOLPH3 GDAP1L1 CNTN4 IFNGR2 PSD3 TMCO4 CDC42EP1 ANXA3 ADCY10 VPS16 STARD8 RMND1 TAOK1 MAP4K2 ABCA5 LRFN1 SND1 DHX58 POLR3B B3GNT5 WDR46 TMEM209 SPRED1 ERP44
BET1 FCGRT POLR1G BCAP31 MYRIP TMEM222 ZFP28 ABHD12 ANLN JOSD1 TAGLN2 GDAP2 NOP58 MAK16 SLC25A1 TNFAIP8 TNFRSF8 CCDC8 PLXDC2 NUP93 S100A3 ERMARD SNX12 CTSF TMEM242
DOK4 RABGGTB LYPLA2 WDPCP MINAR2 FMNL3 TCF21 MSI1 NPAT SLC8A1 PRKCZ TPCN1 ARMC5 TMCC1 N4BP2L1 BCLAF3 ETV5 RTP4 ATP5MC3 RANGAP1 TET3 MEIS2 TELO2 PTOV1 PDE5A
HDGFL2 BNIP3L VGLL3 RHEBP1 LYNX1 LGALSL PPIAL4D PNKD GNAO1 CX3CL1 STK25 ZDHHC20 ITPR3 ST6GALNAC6 LMF2 GNPDA1 ZNF292 CSNK1A1 SNN SLIRP WASF1 ARNT2 FHOD1 HBB NIT2
CISH GPATCH8 SLFN5 CEMIP2 JPH2 ADCY9 TM2D2 CABLES1 CXXC4 DPM1 TUBGCP3 RAPGEF1 TUBA1B NAB1 KAT2A PSMB6 ARFGEF2 HNRNPA3 MINDY2 NFRKB CSNK1D TMC7 PDZD2 LXN SNU13
MRPL42 AEBP2 BUB3 AGTPBP1 TNFSF13 IRGM MRPL47 ESYT1 PITRM1 PDE4B ANAPC2 NDUFAF1 GOLGA7 CPD TNFAIP3 FGF7 CD8B TMEM259 CDH18 AP3B2 RAB29 GIMAP5 SCG5 NUDT14 UBE3A
BDNF PPFIBP2 RFLNA SPPL3 TMEM229A DCAF7 GPBP1L1 ZBTB16 UTS2 PYCARD DNHD1 TMEM130 TRIM63 FERMT1 HSPA4 STING1 SEPTIN9 HSPH1 YIPF4 TNFSF13B GMPPA ANKFY1 DBH SLX1B GTSE1
TCAIM TCF25 METTL1 SLC12A4 YKT6 IKBKE CDH8 RB1CC1 CCDC88B POLDIP2 CDK6 ITGA4 HABP4 CTIF KLF10 UBE2G1 ZDHHC1 GLI3 C2CD2 PRPF40A PDE2A PHF13 HMGB3 OSBPL5 NOS1
RUFY1 PLAA RNF7 SLC11A2 ORC5 CDC42BPG MARVELD2 RFC4 PGPEP1 CD7 ANKRD17 EIF4E TDP2 PTPRN2 PRMT3 PSMD12 WNT2B SRPRA ID4 TCTN1 VSIG4 FLRT2 HDAC2 OAS2 CALM1
PGM2L1 SLC26A4 ODAD4 LRTM2 CCDC92 R3HDM4 P2RY6 IL18 SELPLG FBXO44 CRYZ FOXS1 NCF1 CKAP2 PKN1 MDM4 FRMPD1 HMCES NIBAN3 NTNG2 OMA1 SKP1 PLCB4 NPC2 PROS1
PWWP3B GFPT1 BLTP3A VEGFD PAMR1 NHS DCAKD MID1IP1 PCED1A GOLPH3L MRTO4 ADCY4 NENF ITGA10 LUC7L PACSIN1 SEZ6L TSPAN5 PGAP4 CCDC126 CALHM6 RHOT1 UBE2G2 MAST1 TMEM69
OLFML3 XYLT2 LSP1 MOV10 MYO18A NOB1 BCAT1 CYP20A1 SPIC DUSP23 MSRB1 PLEKHB2 DGKK TUFM PTGFR DPP9 NCKAP1L SERPINH1 KLRK1 NBEAL2 LNX1 PRNP POLR1C RAB13 CLNS1A
LYPLA1 ARCN1 CBR1 NDFIP1 CD83 SLC60A1 APOC3 ELP1 BRD8 SRSF10 DNAJC19 VPS37C FAT1 SNAPIN MMP11 FAM78A QSOX1 SLC26A3 PRR36 APCDD1 GPR155 EPM2AIP1 AGA SLC4A11 NCOA1
DCLK2 SNRNP200 BIN2 POLD1 ADCYAP1R1 TRIM26 GJC2 WASHC2C GNA12 HSD3B7 RYR2 NDRG4 MRPS21 VPS36 POGLUT3 VAT1L B3GALNT1 SLC4A7 ATP1B2 STRAP TTBK2 BRWD1 INTS4 SLC10A3 TOGARAM2
GALNT18 RNF167 FJX1 TCIRG1 TNKS2 FAM167A MCM8 TPPP3 DIABLO HIVEP3 HEATR9 DDX52 CRYBG3 SESN2 CENPF MAPK8IP2 ARHGEF9 CRPPA MSRA THEM4 PKDCC FMN1 DIPK2B CTNNA1 TNFRSF12A
SOCS2 ITGAM TSHZ2 SFXN2 BOP1 FBF1 EIF4A1 PTPN12 TINAGL1 TACO1 GPR151 PRRC2A PRKACA COG7 BCL6B E2F2 CDH6 CSRP1 COL20A1 COLEC11 ATRN PLEKHG2 NPAS2 GDF5 CDK10
CDCA7 TTLL12 ARGLU1 SLC49A4 PCGF1 EEFSEC CCNJL SLC35D3 FCGBP TUB ABCG1 UNC80 PNMA8B RRM2 PET100 SMARCA2 MEF2C MEGF9 CTTN PRPF4 YTHDF2 CCDC159 ASCC2 DST CRTC3
H2BC21 NADSYN1 SNX14 PTPRR NOVA1 SLC41A3 OXSR1 ACP2 SOX12 DKK3 PELO CTSW ASTN2 MXD4 PIR AKR1B1 COMT SEPTIN8 SELENBP1 KCNC3 CSF3R RNF32 RBM42 SYT17 PRG4
UQCR10 VAV1 NARF TRIM28 IFT140 MVP SP110 NUBP1 GFAP RBM34 RAB3B SULT1D1P TPM2 MAP7D2 TRAT1 ATAD2 DDX5 MAX SLC16A12 ADGRB2 ANKRD33B RCOR3 CDKL4 SCLY ALG1
MTURN MCCC1 SIDT2 MAP3K5 TMEM150B MRPL45 PHKG2 PPRC1 CDK11B EI24 FXYD5 SNX20 MSH5 FTH1 GGT7 NR2F6 SSB ARHGAP20 EVL MBL2 OBSL1 CHRNB4 CD151 ASCC3 NUDT18
EMG1 PSENEN TAL1 HDAC1 NUCLEOLIN FXN SUSD2 CYB561 TTC3 OSR2 MAP2K1 SLC8A3 RPL10 DHTKD1 PMM1 MACO1 ABTB1 FAM219A BAZ1A FSTL5 GAB2 FREM2 DDX54 MRPL37 DNAJC13
SERTAD2 PATJ CGRRF1 EXOC3L1 CSRNP2 REEP2 HSPD1 IFRD1 TFG LOXL1 ABHD17C PNO1 ATOH8 HDAC5 TSLIG3A CSDC2 RNASE11 ANKRD52 GLRX3 ATP5IF1 CXCL17 ATP11A NSG1 HEBP2 CCNI
FAM91A1 AKAP7 SLC14A2 FBXO31 KCNJ9 C1RL ETS2 MTERF4 ITCH SPOUT1 MYO7A GALC CKAP2L HIBADH OPTC SH3GLB2 FBXL16 MANF TMBIM1 PTPN6 RBM12B ARHGEF33 ADAMTS10 AURKB ANKLE2
NRDE2 PRDX1 RUFY3 DHX36 GPR18 DNAJB6 ELFN2 HEATR3 CTSA KDM5C TSPAN13 SLC4A3 L3MBTL3 LRP12 ARL4D ARHGEF2 DYNC1I1 SPMIP11 GBA2 EIF5A PARP8 SCX RBM19 IFI27 MAP4
WNK2 SERPING1 ST3GAL2 NBL1 MICAL1 CHTF8 MAP7D1 URB1 ARHGDIB CAMSAP2 MISP DIPK1A FAM174B BTAF1 CCAR2 AP2A2 ATXN10 QRFPR NFYC RPIA TM6SF1 ATP7B TRMT9B ELOVL5 PCP4L1
PCDH1 GRINA TMEM250 CD96 LAMC3 MYADM ARHGEF12 MAGEH1 NDUFA1 FLNA CAMK4 ICOSLG MRPS31 POU6F1 EMP2 JAK3 RFLNB DDIT3 PREP SCARB1 SPG21 RUBCN LPAR3 PXDC1 NR6A1
NKTR ATP2B2 LDAF1 ATP6V1D SUMO1 DVL1 ATRX LRRC8E JMJD8 SNUPN STK11IP SSNA1 KIF1A C1QTNF6 CSPP1 CDC25C CFAP100 MMP15 SLA RRP9 NAA80 AP2B1 B3GNT7 WNK4 IGHG1
MSANTD3 ADSL PEBP1 LLGL1 DNAJA2 EBPL SYT7 SEMA3F VPS28 PPM1M IFT80 SLC27A4 PALM FLACC1 SHISA3

Set: t60-adrenal_consensus
